integrin alpha6-beta1 complex
Sus scrofa, Gene Ontology annotations

An integrin complex that comprises one alpha6 subunit and one beta1 subunit.

Identifier: GO:0034675
Synonyms: alpha6-beta1 integrin complex; VLA-6 complex
Parent terms: is a integrin complex
Aspect: cellular component
Evidence codes: IEA electronic annotation

Genes annotated directly (1):
- ITGB1 (integrin subunit beta 1): part of, IEA
